Gene list: TIPARP human tf ARCHS4 coexpression
Species: Homo sapiens
Database: Enrichr library ARCHS4 TFs Coexp
Set type: genes whose expression correlates most with the named gene across public RNA-seq samples
Resource: http://amp.pharm.mssm.edu/archs4

Genes (299):
AC074367.1, ACOT9, ADAM17, ADAM9, ADAMTS1, ADM, AGO3, AHR, AHRR, AKIRIN2, AMY1B, ANKRD40, ANO6, ANXA1, ARFGEF2, ARHGAP10, ARHGAP42P4, ARK2N, ARSJ, ASPH, ATF3, ATP11B, ATP13A3, ATXN1L, B4GALT1,
BACH1, BCAR3, BHLHE40, BLACE, BRD2, BTG2, CAPN2, CAST, CAV2, CC2D1B, CCNYL1, CD109, CD274, CDC42EP1, CDC42EP3, CDKN1A, CDV3, CH507-42P11.8, CHMP1B, CHMP2A, CHP1, COLGALT1, COMMD2, CPD, CREB3L2,
CSNK1D, CSRNP1, CTC-479C5.12, CTD-3214H19.4, DADB-127H9.10, DAMA-236L13.20, DCBLD2, DHCR7, DLG3, DNAJC13, DRAM1, DRAM2, DSE, DTX3L, DUSP2, DUSP5, EDEM1, EGLN3, EHD1, EHD4, ELK4, ELL, ELL2, ENO3, EPG5,
EREG, ERGIC1, ESYT2, ETV3, EXOC8, FAM111A, FAM91A1, FBXW11P1, FMNL3, FNBP1, FNDC3B, FOSB, FOSL2, FRMD6, GADD45B, GLIPR1, GNA13, GNG12, GPR132, GPR137B, HAX1, HBEGF, HIF1A, HIVEP1, HOMER2,
HOXB7, HSPB2, ICAM1, IER3, IER5, IFFO2, IL10RB, INPP4B, IPO8, IQGAP1, ITGA5, ITGAV, ITGB1, ITPRID2, ITPRIP, JOSD1, KDM2A, KHNYN, KLF4, KLF6, KLF9, KRT18P63, KRT8P39, LEPR, LIMA1,
LIMK2, LINC00680, LONRF3, LRCH1, LRRC59, LY75, LY75-CD302, MAP3K8, MAPKAPK2, MCL1, MED13, MED13L, MET, MFN2, MRPS21P3, MTMR12, MUSK, MYO1E, MYOF, NCEH1, NEK7, NFE2L2, NFKB1, NFKB2, NFKBIA,
NFKBIZ, NPC1, NPIPA7, NR3C1, NR4A3, NRBF2, NUDCD2, NUDT4B, NUDT4P2, NUFIP2, OSMR, OTUD4, PALM2AKAP2, PARP14, PDCD1LG2, PER1, PFKFB3, PI4K2B, PIM3, PIP4P2, PLAUR, PNPLA8, PODNL1, POLH, PPP1R15B,
PPP2R5A, PPTC7, PRDM2, PTENP1, PTGDR, PTGR3, PTGS2, R3HDM2, RAB11FIP2, RAB3GAP1, RC3H2, REV1, RGCC, RHOA, RIOK1, RIPK1, RNF19B, RNF6, ROCK1, RP11-109N23.5, RP11-153M7.1, RP11-235D19.4, RP11-23J18.1, RP11-23J9.6, RP11-301G23.1,
RP11-315D13.1, RP11-34P1.4, RP11-530N7.2, RP11-585F1.6, RP11-619A10.1, RP11-680L20.1, RP11-788M5.3, RP13-130D24.1, RPL21P47, RRP8, RSBN1L, RSRC2, RTKN2, S100A16, SAMD3, SDC4, SEC16A, SEC24A, SERTAD1, SETD7, SETP2, SFTA2, SGK1, SGMS2, SH2B3,
SHFL, SHISAL1, SIAH2, SLC25A32, SLC30A1, SLK, SMAD7, SMARCE1P2, SMCR8, SMURF1, SMURF2, SNTB1, SNX33, SNX9, SOCS3, SPSB1, SPTY2D1, SSR3, STX5, SUB1P3, SUB1P4, SUPT20HL1, TACC1, TAGAP, TDRD7,
TEAD1, TENT4A, TEX264, THBD, TICAM1, TMED2, TNFAIP3, TNFSF9, TNIP1, TOR1A, TRAF1, TRAPPC10, TRBV19, TRIB1, TRIP12, TTC4P1, TULP2, TXNRD1, TYW3, UBC, UBE2Q2, UHMK1, UHRF2, USP36, VAMP3,
VPS26BP1, VPS9D1, VSTM4, WDR26, WDR45, XRN1, XXBAC-BPG32J3.22, YPEL5, ZBED6, ZBTB1, ZC3H11A, ZC3H12A, ZC3H12C, ZCCHC2, ZFP36, ZFP91, ZMAT3, ZMYND19P1, ZNF124, ZNF132, ZNF286A, ZNF341, ZNFX1, ZXDC
